# positive regulation of DNA repair

Organism: Aspergillus nidulans FGSC A4
Source: Gene Ontology annotations
Aspect: biological process
Evidence codes: IEA electronic annotation

Any process that activates or increases the frequency, rate or extent of DNA repair.

Genes annotated directly (1):
- ANIA_03450 (serine/threonine protein kinase CDC7): involved in, IEA

Further genes annotated to more specific terms (1):
- ANIA_00103 (uncharacterized protein)

Identifier: GO:0045739
Synonyms: up regulation of DNA repair; up-regulation of DNA repair; upregulation of DNA repair
Parent terms: is a regulation of DNA repair; is a positive regulation of response to stimulus; is a positive regulation of DNA metabolic process
Regulates: positively regulates DNA repair
Child terms with annotated genes: positive regulation of double-strand break repair (1)
